Gene list: vascular tissue
Species: Homo sapiens
Database: Harmonizome dataset TISSUES Text-mining Tissue Protein Expression Evidence Scores
Description: The supportive and conductive tissue in plants, consisting of xylem and phloem. (BRENDA Tissue and Enzyme Source Ontology, BTO_0001432)
Set type: tissue
Association: protein-tissue associations from automated text-mining of biomedical literature
Measurement: association by text-mining

Genes (1645):
GUSB, SKAP2, LSM4, MGAM, TARS1, PPAN, ACE, NOS3, AGPS, PCK2, PCK1, MYB, GLUL, PPP1R17, CMA1, DECR1, SOD2, CBS, KNG1, NPR1, LARS1, DNAH8, ALG11, GUCY2C, ATN1,
VWF, EFS, APOE, ASNS, PLCL1, REN, COMT, CPQ, CAT, WDR53, TMEM170A, HBA1, AOC2, ALB, UGP2, UGDH, HBA2, APOL4, AOC3, FN1, NLRX1, COL18A1, MTHFD1L, NPPA, CDH5,
INS, SMTN, LOX, MGP, GLDC, EDNRA, ATP8A1, MANBA, EPGN, INF2, TOR2A, RDH11, ELN, TAP1, IRF6, RPS19, CALM3, CALM2, PLG, CALM1, EDN1, MLST8, IGSF9, SLC26A2, CALCA,
MYH11, MMP2, WFDC13, MNX1, VASP, MDH1, HLA-DRA, CNGB1, PTGIR, ADH5, PAOX, DICER1, IDH2, MATK, MTSS1, CDK5R1, POC1A, SECISBP2, ADM, STON1-GTF2A1L, GCM2, HMOX1, NPEPPS, ASL, SPP1,
DBH, ESR1, HPGDS, FGF2, UBAC1, SLC15A4, TGFB1, NOX1, SIX1, CTH, NACAD, AQP1, TNF, CASK, ETFA, PDE5A, ECD, MS4A2, SKIC3, ZBTB25, SLC5A4, MDH2, MMP9, SLC6A16, ABCC6,
GLUD1, CUTC, KLK15, SLC10A3, ALPG, APOL3, ALPL, ALPP, GCH1, POLR2A, ACP3, SLC71A2, DDA1, VCAM1, CCL2, PTH, CWC15, PLAT, FLT1, CD34, VEGFA, PDGFB, PCNA, ARF4, EFNA5,
TYR, TXN, CUL5, PEG10, DNAJC22, RBBP9, CALR, MACF1, TMEM100, SLC6A9, STK35, AKT1, ATP11A, BRD1, TREH, IL1B, PSD2, PPCS, PPA1, F3, TAGLN, GLUD2, SLC6A5, C1orf174, POLR3GL,
RNASE1, PFKM, ICAM1, CRYGD, ESR2, CDKN2A, CASD1, NR3C2, IL6, PLAC8, TRPC6, POLE, GSTA3, GSTA4, GSTA2, RAPGEF5, UXS1, CALCRL, USP9X, GSTA1, IGF1, AGO1, AGT, NHS, SLC6A18,
CRP, SOD3, RHOC, LAP3, CRYZ, PTGS2, H1-10, GPX5, HSPD1, PFN2, PFN1, GPX4, MEOX2, THUMPD1, MMP3, LIM2, GAPDH, RPL31, GPX1, TRPC4AP, HGS, SLC6A17, AVP, KIR2DL3, HOPX,
PGF, ZNF174, SS18L1, DXO, CYP11B2, PI3, CSN3, RETNLB, VIP, F2RL1, HK1, NME1-NME2, ADGRB3, SLC6A12, GJA4, CFL2, MN1, SCP2, POLN, EIF5A, HIVEP2, PTGDR, GLA, PANX3, HSD11B2,
GLRX, F2, HTR1D, MMD, RNASE3, SLC6A13, DUSP11, VCL, TNPO2, CS, RNASEH2A, ADH4, CAD, PPARG, HSPA4, ELP4, PNLIP, EEF1A1, ATG10, APOL2, KIR2DL1, TEF, TSPO, PAX7, PPME1,
NDUFB9, MMP1, ACO1, SLC35B4, XYLB, KRT6A, ARHGEF12, MYOCD, GOLPH3, BGLAP, SORD, SERPINE1, CFDP1, CSN1S1, BZW1, PRKAR1A, CTU2, GYPA, YJU2B, PLS1, ECE2, HMGA1, XPR1, KDR, PRKG1,
YY2, ACO2, MYH14, FAM107A, PTH1R, GJA1, PYGB, MVB12A, OPN1LW, SMOX, PYGL, OPN1MW2, CALD1, AAAS, GNA12, PYGM, SHMT2, BMP2, APOL1, IREB2, NR3C1, NME2, OPN1MW, UTS2, SNN,
GLE1, HSD11B1, CINP, ECE1, OPRPN, GFER, GSTM1, ATP12A, NLRC3, ITGA2, CD68, ATP4A, KCNA10, LBR, ZNF318, LRP5, RPL9, LGALS4, SLC6A14, TECR, MMP7, SRC, SPX, CIRBP, SERPINB1,
AHR, SIX2, CYP20A1, SPARC, RAMP1, GLB1, OPRM1, CTSC, CLMP, EDN2, RGMB, TP53, ASPG, GCDH, ACSM3, RIPK4, FDFT1, SCARF1, PFN4, SGPP1, PRRC2A, KCNMA1, PCBP4, ATAD2, NOX4,
NGF, COPB1, KCNK6, HTR1F, HAS1, BAZ2A, RAB7A, MME, RPS3A, TRPM7, FCN3, FAU, TNFRSF11B, TAC1, APLF, SIX6, RALA, SRM, TRPC1, F8, C1D, TIMP3, EDN3, UGGT1, ZNF675,
PHLPP1, AADAC, MPO, IRX2-DT, SAE1, PTGIS, CYBA, INPP1, PPIG, STAB2, PRAMEF20, UBE2D4, PROM1, ESYT1, NPPC, SERPINB3, TRAF3IP2, KCNJ8, CTRL, SLC6A20, TMEM131, PROS1, PPP1R14A, CTSA, TRIM25,
ADHFE1, COLQ, FGF1, PPARA, MKRN1, HTR1B, MAP2K4, KRT75, JUN, SDSL, CYGB, CPM, BDKRB2, POMC, MPIG6B, APLNR, PIGP, SLC2A5, TAOK1, UBE2E1, GML, PRODH, KIF22, IFI44L, UBE2T,
BDKRB1, SLC6A15, GIPC1, SHMT1, ENDOU, ESAM, DUSP12, LST1, AKR1B1, EIF5A2, FDPS, NEDD8, MIPEP, PRDX6, PRAMEF12, NETO2, PRKCB, TUB, GIPC2, OXSM, MYLIP, SIX5, GSDMA, PRDX5, SCUBE1,
TRPM4, SLK, BDH2, KLHL27, AHSG, H3C6, APC2, TAS1R2, FES, NSUN2, MMP12, GALM, CCT2, SNTB2, UBE2E3, ZHX2, CTSL, ARID5B, LDLR, RPP21, CCT5, KAT6A, OLR1, PTP4A3, MED28,
EEF1A1P6, APEH, FTH1, PODN, ATAD3C, H3C3, H3C10, SLC35E2B, CHST3, CSMD1, PAF1, MUSTN1, AAMP, SERPINA4, PRKACB, SIX4, RB1, ATR, MAPK6, H3C1, PGK1, EDF1, SLC25A20, EXOC7, ASB2,
SMR3B, LINC00207, TBXA2R, OPA3, COPB2, EXOSC8, SLC6A11, STPG1, PKLR, MAN2A1, CDH4, HSPA8, HHAT, THBD, TRA2B, SCARB1, SND1, TBXAS1, TPI1, SAMHD1, EXTL3, ABAT, PTHLH, ACOT7, CCL24,
MYCL, ACHE, FBP1, IDH1, HVCN1, PKP2, IDI1, DBI, PKM, MYOD1, SLC25A1, MYOG, MB, DCTN2, STK16, PNMA2, TERF1, LYST, PLN, XPC, DSG2, MBNL1, MYEF2, ME1, RGS2,
GATA4, MYH6, RYR2, DSC2, TNNT2, RBMS2, PTBP1, RYR1, GOT1L1, TNNI3, DUSP8, DNTT, UBE2I, MEF2C, LMNA, INTU, ATP2A2, CASP3, DMD, SLC8A1, TUBE1, DSP, BCHE, CAV3, TST,
CASQ2, TTN, ACSL1, MEF2A, CTSB, DNAJB6, NAA15, BAX, TRIM37, PHF1, CTSD, MYL2, CTF1, PPP1R12A, CASQ1, KCNA5, NPPB, JUP, SCN5A, KCNJ2, DAND5, TPM1, ADRB1, KCNQ1, POLI,
ADCY2, HCN4, SLC6A8, BMP4, KCNJ11, MYF5, SRF, ACAT2, GJA5, TBX5, HDAC5, SLC6A1, GJC1, EEF2, ODC1, ZBTB17, NKX2-5, TFAM, UBE2G2, MEF2D, GSR, RFK, ADRB2, UBE2L3, PGAM2,
UGT8, KCNE1, JPH2, LIN9, BBX, ACTC1, SLC6A19, SYNRG, NFAT5, MYF6, MTOR, DAG1, BCO1, STAT3, IRS1, HCN2, MYBPC3, KCNA4, PKP1, SUGP1, PIN1, AGK, PCP4, SCAMP2, CDH2,
HBD, MAT1A, INSR, KCNH2, FBXO7, RABAC1, HDAC4, GSX1, MNT, KCNJ5, DNA2, CASR, TRDN, RNASET2, UBE2A, TCERG1, CRYAB, CSRP3, ATIC, MIB2, PHC2, CEP104, KCNC1, ZFYVE1, RPS3,
RPS16, GLRX2, CAMK2B, KHK, NFATC3, PIK3CA, PLEK, MAPK14, MTCH2, CAMK2G, ACTA1, ANXA5, AGTR1, CAND2, CACNA1S, XPNPEP1, NASP, SGCD, FOS, ISYNA1, FTL, HDAC9, ABCC8, SMCP, ANKRD1,
GNAQ, FXYD1, ISL1, PRKD1, MSTN, RPS6KB1, SIRT1, GSK3B, ORM2, MYOM2, PTPA, BNIP3, MUSK, MYD88, ANGPTL7, SEC13, ARHGDIA, GLG1, ERBB2, A4GALT, HIF1A, NRG1, FBXO32, FEZF1, TMEM11,
PARVA, MCAT, SLC2A1, NPHS1, SIX3, ANK2, KCNJ4, S100A1, UTRN, RCAN1, EFNB1, MAFF, CASP9, CCN2, QDPR, OBSCN, G6PD, MYLK, KCNE2, ME2, MAPK8, PIK3C2A, CLNS1A, GSTP1, CD36,
CAV1, LPL, LDB3, PHF12, ZFR, CCDC34, RYR3, CAST, MYBPC2, BCL2, BCL2L1, F13B, RAC1, PPIF, RAC3, GRK2, BECN1, RECQL4, WDHD1, NEB, CHL1, KCNIP2, MESP1, NR1D1, TYRO3,
DNM2, PPARGC1A, MAPK3, NUTM1, PLCH2, SRPX2, CACNA1C, SOCS3, FBLL1, MYL12B, CASP8, MAN2C1, SPAG1, JAK2, MFN2, RAPSN, CMAS, TRPC3, DFFA, HAND2, FOXO1, TLR2, GBA1, UCP3, ITPR3,
ATP2A1, ITPR1, UCN, UTY, FOXL2, TNNI1, DSC3, NOS2, SOCS2, MAPK7, DES, GALP, MYL3, SLC2A4RG, FABP3, WDFY2, DYSF, PGAM1, ANK1, ZNF347, NOG, ME3, HBB, DCD, ADRA1D,
APCS, ADORA1, BPGM, ADCY6, TUBA1A, LEP, KLF10, CACNA1G, PDE4A, AKAP7, GATA6, DDIT3, KCNJ3, KCNA2, TMEM51, ACTG1, CYP1A1, PPP3CB, OGT, GOT2, HRAS, ALDH18A1, MECOM, SGCA, RGS4,
SLC35A2, MAP3K5, PLA2G1B, SYNM, IRX4, ERBB4, GHSR, SCARB2, HCN1, SCN4A, TGFB3, ADRA1A, CABIN1, TGFB2, PARP1, AKAP1, PAX3, AKT2, CNOT1, CREB1, MBTPS1, HSP90AA1, EMD, SCN8A, TRIM72,
PSMC6, NFATC4, NOTCH1, SACS, KCNE3, HK2, AURKB, SOX9, SUCLG2, KLF4, ACTB, ASPH, MYPN, ILK, MYH7, SCD, EGR1, NRF1, CYP2J2, PPARD, SLN, TBX20, CAPN2, PTEN, SGCG,
MYL1, TBX18, CKM, EIF2AK3, FOXO3, SRI, RPIA, MAPK1, TPM2, ZFPM2, ADIPOR1, ITGB1BP2, IGF1R, TMOD1, SMAD2, BMP10, KAT2B, H3-3B, H3-3A, NEBL, FKBP1A, XIRP2, SCN3A, GATA5, NT5E,
SCN1B, NANOG, H3-7, MYOZ1, PDE4D, WNT11, RPS6, CORIN, SLC9A1, DUX4L6, HEY2, SMYD1, DMPK, NFKBIA, MYOT, SMAD4, PTPN1, CACNB2, SDF4, FASLG, TLR4, LRRC10, TMSB4X, ACE2, CCND1,
HMGB1, GAA, RAC2, CHIA, OPA1, SLC6A6, PTPN3, NALF2, CAPN3, HSF1, ATF6, SLC4A4, SYPL2, UBE2C, MLC1, CD44, CACNA1H, PTPN11, ALDH2, RGS3, RAPGEF3, TIMP1, CDK2, ROCK1, MYOM1,
GPI, GBE1, MYL12A, CDK9, ADRA1B, EGFR, NAV1, DTYMK, NFATC1, FPGT, NOS1, MAP4, UCN2, DNM1L, PDE3A, NES, BMP7, RBM10, AHNAK, PIK3CG, KCND2, IRS2, CTNNBIP1, ROCK1P1, VDR,
IGF2, DGKZ, KCNAB1, TBC1D4, ITPR2, ACTN2, HSPB2, KERA, CA2, STK11, INA, CFTR, UCP2, FXN, TRIM55, NPY, EIF4EBP1, HAND1, PRKAG2, CLCN3, ANGPT1, ANK3, COL1A1, SLC2A4, POPDC2,
ULK1, MFN1, AKAP13, CXCL12, KCNMB1, ACTN1, HBEGF, ADA, POPDC1, NPR3, GNA11, GHRL, CCND2, TIMP4, CRHR2, ATG7, TBX3, ADIPOR2, MAPKAPK2, TBC1D1, NBPF8, KCNJ12, ALPK3, RGS5, CDC42,
EPOR, FHL2, GDF15, STX4, PXN, RHOA, CDK1, CDK4, ANXA7, YY1, RPS6KA5, MIF, SOX2, KCNA1, RBM20, GNA15, TCAP, HES3, ATG5, TF, SLC27A1, CAVIN4, PAK1, AIFM1, MAP2K3,
MIA, TBX6, STAT1, OXTR, CXADR, HSPA1A, GRB2, XIAP, SGCB, TRPC4, DUX4L8, KCND3, CAV2, STIM1, THY1, HDAC1, IL2, GFAP, PROC, ACACB, MAP1LC3B, YIPF1, HMGCR, RAMP2, DLG1,
MYBPC1, SIRT3, PLIN5, THAP5, CDKN1A, UBE2S, TAFAZZIN, TNC, EN2, ADO, NTF3, APAF1, CA5B, CARD17P, LAMP2, PPP1CA, RAMP3, EPHX2, SLC10A1, NPC1, EEF2K, TMEM43, CDKN1C, KCNQ5, MAP2K1,
MAPT, HRC, PPP3CA, FSTL1, LBX1, PIK3CB, ADRB3, CTNNA3, BCL2L11, ATP1B4, FKTN, PPP2CA, CHRNA1, TRIM63, SP1, KCNE5, PC, TOP1, ENO3, MYL7, SSPN, TEAD4, PURB, TXNIP, GJD3,
MYH10, PPP1CB, PABPN1, RGS6, MYRF, ANXA6, KCNK2, LEPR, CHRM2, MET, HEXIM1, GSN, BIN1, KCNG2, GRK5, INPP5F, DPP4, SPHK1, ARHGEF1, PKD1, NOBOX, CLCN2, MTMR14, CHRNA4, MYH2,
SYNE1, FGFR1, SMYD2, NCAM1, TJP1, PPP1R1A, KCNE4, ANKRD2, SIRT2, TIMP2, KCNQ4, PRF1, CHRNE, WAPL, FEN1, CCNT1, MYOZ2, DIABLO, ERBB3, MAPK9, PKD1P6, ADK, HDAC2, TRIM54, STXBP3,
BMPR1A, CLEC2A, CYBB, MAP2K7, ITGA7, RETN, AOX1, GDF6, SIRT6, PPP3CC, AMD1, EIF4E, ELP1, KCNN3, CDK5, PPP2CB, FLNC, NRAP, ENTPD8, PLCB1, KLF2, CD4, EGLN3, PRKN, PPP5C,
GOT1, PPEF1, CACNA2D1, PNPLA2, AMPD1, BLVRA, FST, AHNAK2, VGLL4, IGFBP5, GLP1R, HSPB6, GLO1, VAMP3, IL33, RING1, ACTN4, KLF15, BBC3, MARCKS, RRAD, CKMT2, JAK1, KCNB2, FNDC1,
RPE65, SNTA1, HDAC7, AKIP1, RAE1, ORAI1, DLL1, ERN1, SIRT7, PKN1, PPP6C, PRDX3, FERMT2, HAX1, ARRB1, THBS4, GCG, DHRS7C, IKBKB, ACAN, VEGFB, SIRT4, PPP1CC, PTPN12, ADORA3,
ZP3, INSC, RAPGEF4, SMAD3, MIR21, THRA, DUOX2, ATP1B1, COL10A1, PLA2G6, DUOX1, TMEM182, AGTRAP, PTPRD, JARID2, KCNN2, NFE2L2, TNFRSF1B, GPD1L, MRTFA, CLCA4, S1PR2, FGF21, NBPF10, TSC2,
TPM3, PRKCA, HES2, HSPE1, S1PR3, OBSL1, CREM, LAMB2, CLCA1, SLC8A2, SGK1, LIFR, DSG1, MYBPH, KCNA6, F2R, AR, FGF5, TNFRSF12A, WNT3A, PAM, CCND3, FBXO25, HCN3, TAL1,
IGF2R, CLCA2, CPT2, RPS6KA1, TFAP2A, PNKD, CRIP3, IL18, DSG3, PDYN, TRPC5, BIRC5, NPS, COX4I1, MDM2, TMOD4, SLC3A2, MMP10, RFC2, SRSF2, TBX2, DCN, P2RX1, CHAT, TNFRSF1A,
TCF3, TTR, CNTF, FGF16, JUND, XPO1, MAPK11, PTCH1, CHKB, ATP2A3, ZYX, NTF4, RHEB, HSPBP1, AK1, TBK1, P2RY2, SAR1A, PPP4C, CTNNB1, IL1A, LRRC39, ID1, IL10, XBP1,
ST8SIA2, SOX6, SIRT5, UBTF, BNIP3L, RHOD, CCNA2, SLC38A2, LMNB1, NGFR, JPH1, SLC25A4, TCF21, TRPV2, SIK1, AGER, FGD1, LNPEP, MYMK, FADD, RPTOR, CKB, IRX5, ATP2B4, MYH3,
TNS1, GPIHBP1, STXBP4, S1PR1, NFATC2, FNDC5, POPDC3, EIF2S1, ATF2, SKI, MMUT, CCNDBP1, NAMPT, DERL3, BDNF, THRB, PITX2, RO60, RAB10, EZR, FHL1, RANGRF, EDNRB, WDR26, ANG,
E2F1, MYC, CIB1, TAB1, CALB2, RGS16, RAP2B, FUT4, RAB1B, FBXL22, MIR133B, RBM24, RPL22, MYH4, OSTN, LRPAP1, ARF3, APPL1, MAP2, IGFBP3, XIRP1, LMCD1, RACK1, LAMA2, TNXB,
TNXA, ESRRA, SCN3B, P2RY6, SREBF1, ATF4, IGLV2-8, NR0B1, EPO, GABARAPL1, HMX1, HSD17B6, INVS, SOX17, CCN4, CCK, CCDC9B, BAD, CANX, TFEB, AMPD3, FKRP, HDAC3, CTNNA1, MAOA,
DEXI, BTK, SLC6A7, PGC, DHPS, FOSB, MYLK3, AGRN, CTSS, GYG1, MMP14, BIRC3, PNP, MTM1, TH, LGALS3, ENO1, SLMAP, ABCC9, PTK2B, FGF11, HSP90B1, RPS6KA2, RBM4, COL6A1,
YARS2, BFSP2, MYOZ3, SORBS2, HSPB8, SCN2A, CRH, S100B, BGN, HOXC6, CASP2, VDAC1, TXN2, FYN, M6PR, ZFP14, UBE2N, DPP6, SDC4, COL15A1, OSTC, SUV39H1, PDLIM3, LIPE, BIRC2,
UCP1, RAB4A, FOSL1, SLC6A3, RASD1, FOXK1, GPX3, DTNB, AXIN2, AGTR2, IL11, UNC45B, TEAD1, HSPA5, RNF31, OSM, SDC2, PTOV1, MYH9, AADAT, H2AC20, TXNRD2, H2AC18, H2AC19, PDGFRA,
ZNF667, CCNB1, TRPM5, ATP6AP2, HMGCS1, TERT, PKD2, RNF13, DUSP6, POLDIP3, COPRS, SIMC1, SLC25A16, KCNQ2, GSS, TXNL1, FMN1, STX1A, LPCAT3, ROCK2, KCNK3, COX5B, MARK3, UBE2D2, SLC18A3,
MSRA, HMGCS2, UBE2H, MMP11, TOMM20, ADSS2, BANF1, BAG3, SLC16A1, NDUFA1, HNF4A, PMP2, PVALB, LSM5, USP5, NR4A1, SLC29A1, SMPD2, LCMT1, ITGB1, CNTN3, ERF, UTS2R, KLK1, RBMS1,
CPT1A, E2F4, PROKR1, PLA2G4A, CTNND1, SPPL2C, PTGER4, NSF, RCAN2, DENND4C, PHLPP2, CDA, JDP2, LAX1, CDKN1B, ANGPTL4, SHH, SEBOX, HJV, MYOF
